Organism: Bos taurus
Source: Gene Ontology annotations
Aspect: biological process
Evidence codes: IBA biological aspect of ancestor; IEA electronic annotation

Genes annotated directly (1):
- GSK3B (glycogen synthase kinase 3 beta): involved in, IEA

Genes annotated directly: involved in, IBA (7):
- A0A3Q1LRT3
- BAX (BCL2 associated X, apoptosis regulator)
- BCL2 (BCL2 apoptosis regulator)
- BCL2A1 (BCL2 related protein A1)
- BCL2L10 (BCL2 like 10)
- BCL2L2 (BCL2 like 2)
- F1MV39

GO term: extrinsic apoptotic signaling pathway in absence of ligand
The series of molecular signals in which a signal is conveyed from the cell surface to trigger the apoptotic death of a cell. The pathway starts with withdrawal of a ligand from a cell surface receptor, and ends when the execution phase of apoptosis is triggered.
Identifier: GO:0097192
Synonyms: extrinsic apoptotic signalling pathway in absence of ligand
Parent terms: is a signal transduction in absence of ligand; is a extrinsic apoptotic signaling pathway
